Organism: Homo sapiens
Source: miEAA, miRTarBase mature

microRNAs (54):
hsa-miR-106a-5p, hsa-miR-106b-5p, hsa-miR-125a-3p, hsa-miR-1304-3p, hsa-miR-17-5p, hsa-miR-1915-3p, hsa-miR-20a-5p, hsa-miR-20b-5p, hsa-miR-212-5p, hsa-miR-24-3p, hsa-miR-26b-5p, hsa-miR-302a-3p, hsa-miR-302b-3p, hsa-miR-302c-3p, hsa-miR-302d-3p, hsa-miR-302e, hsa-miR-3609, hsa-miR-372-3p, hsa-miR-373-3p, hsa-miR-378a-5p, hsa-miR-3934-5p, hsa-miR-4284, hsa-miR-4726-3p, hsa-miR-4731-5p, hsa-miR-4757-5p,
hsa-miR-4772-3p, hsa-miR-4796-3p, hsa-miR-5009-3p, hsa-miR-512-3p, hsa-miR-519d-3p, hsa-miR-520a-3p, hsa-miR-520b-3p, hsa-miR-520c-3p, hsa-miR-520d-3p, hsa-miR-520e-3p, hsa-miR-526b-3p, hsa-miR-548ah-5p, hsa-miR-5589-5p, hsa-miR-619-5p, hsa-miR-640, hsa-miR-6506-5p, hsa-miR-6744-3p, hsa-miR-6764-5p, hsa-miR-6790-3p, hsa-miR-6791-3p, hsa-miR-6821-3p, hsa-miR-6829-3p, hsa-miR-6840-3p, hsa-miR-6878-3p, hsa-miR-6887-3p,
hsa-miR-6890-3p, hsa-miR-764, hsa-miR-8057, hsa-miR-93-5p

microRNA set: LIAS
